Kinase: ATM (ATM serine/threonine kinase)
Organism: Homo sapiens
Source: KEA3, BioGRID 2021 library
Content: binding partners from BioGRID

Interacting proteins (217):
BAZ1B, CDKN2C, ZNF821, RNF40, ERRFI1, TPSAB1, RANBP9, PIM1, APEX1, NOD2, POLR2A, RPL11, MAP3K7, BCAS3, MDC1, NOP53, DCLRE1C, E4F1, ZEB1, RNF20, RAD17, TCL1A, NDUFA8, C5AR2, TRAF6,
CHD4, PRKN, RPA2, IL24, TP53, ATG16L1, RAD50, EXO1, TRIM28, IKBKG, TAF1, BSG, TOPBP1, TERF2, ESR2, RPL5, VIRMA, DCAF1, BRD4, HDAC1, ATF2, SMARCB1, PRKCA, SMARCA5, CD70,
ATRIP, CXXC5, SMC3, KDM6A, SNW1, RFC1, TELO2, SMO, ELAVL1, AVEN, TP53BP1, APLNR, BANP, ATM, MRE11, RAP2A, DDX1, PTCH1, CSNK1D, OSGIN1, USP28, HTR6, NOLC1, XPC, SIRT7,
LMNA, TERF1, SOCS1, EDNRB, BHLHE41, CTDP1, RBM47, PARP1, AP3B1, PPP1CC, TDP1, PEX5, STAU1, CBL, RELA, LPAR6, DAXX, MTRR, ACTL6B, AP1B1, MTMR3, BRAT1, PPP1CA, MT-ND4, RHEB,
P2RY8, CD99L2, DCLRE1A, PER3, CHEK1, VHL, TTI1, RBBP8, ZER1, HUWE1, CDK9, MSH6, RNF123, PRKDC, BLM, MINK1, UCHL3, TRIM37, SPSB1, HLA-A, FOXO3, KDM2A, ESRRG, MCPH1, NBN,
MLH1, MCM2, UTP15, USP34, FANCI, SETD2, MDM2, SNAI1, FANCD2, NSD3, TOP1, ATMIN, HDAC6, RPA1, CHEK2, LIG4, PTPA, BMI1, BAG6, ABL1, PPP2R5C, CDC6, SMAD7, DCAF13, UCK1,
MAP1S, TFF1, WWOX, PELI1, SKP2, NR4A1, BCL10, TAOK3, MTA3, HNRNPUL1, XRCC5, DYRK2, NAT2, RSF1, MAS1, MAP3K4, P3H2, OPRM1, E2F1, FOXO1, TOP2B, SPOP, MSH2, HIF1A, NPY2R,
CRX, GMNN, KAT8, IL6R, COPS5, BRCA1, KAT5, CREB1, GNA11, ODR4, FEN1, EIF4EBP1, RAD51, EIF3E, SCN2B, SRSF8, BAZ1A, STK11, MED1, ATR, RRM2B, ALB, TRIM29, CD274, SREBF1,
NREP, XPA, SMC1A, ACVR1, H2AX, LPAR4, YWHAZ, MAGEC2, BRCA2, UNC93B1, HSPA8, MAPK14, RASSF1, NRDC, FECH, SIM2, WRN
